Organism: Homo sapiens
Source: Harmonizome dataset GO Biological Process Annotations
Set type: biological process
Association: gene-biological process associations from curated gene annotations
Measurement: association by literature curation

Genes (26):
NOTCH1, ERBB4, WNT2, RBPJ, BMP4, NRG1, HEY2, EFNB2, FGF2, BMP10, TBX2, MEF2C, GATA6, ADRB1, GATA4, WNT3A, FGF9, CDK1, GREM1, FGFR1, TBX5, CCNB1, AKAP6, MYOCD, TBX20,
FGFR2

Gene list: positive regulation of cardiac muscle tissue development
Any process that activates, maintains or increases the frequency, rate or extent of cardiac muscle tissue development. (Gene Ontology, GO_0055025)
Link: http://amigo.geneontology.org/amigo/term/GO:0055025
